Organism: Nakaseomyces glabratus CBS 138
Source: Gene Ontology annotations
Aspect: biological process
Evidence codes: IEA electronic annotation

Genes annotated directly (1):
- RKI1 (ribose-5-phosphate isomerase RKI1): acts upstream of or within, IEA

GO term: pentose-phosphate shunt, non-oxidative branch
The branch of the pentose-phosphate shunt which does not involve oxidation reactions. It comprises a series of sugar phosphate interconversions, starting with ribulose 5-P and producing fructose 6-P and glyceraldehyde 3-P.
Identifier: GO:0009052
Synonyms: pentose phosphate pathway, non-oxidative branch; pentose phosphate shunt, non-oxidative branch; pentose-phosphate pathway, non-oxidative branch
Parent terms: is a generation of precursor metabolites and energy; is a glyceraldehyde-3-phosphate metabolic process; part of pentose-phosphate shunt
